# increased solitary pulmonary neuroendocrine cell number

Organism: Mus musculus (genes given as human orthologs)
Source: Harmonizome dataset MPO Gene-Phenotype Associations
Set type: phenotype
Association: gene-phenotype associations from phenotyping studies of knockout mice
Measurement: association by various assays depending on phenotype

increased number of the specialized non-ciliated, round- to oval-shaped epithelial cells found as solitary cells in the nasal respiratory epithelium and the mucosa of the larynx, trachea and bronchi up to the terminal bronchioles; PNECs are the first cell type to differentiate during early fetal lung development, produce amine (e.g. serotonin, 5-HT) and peptides (e.g. bombesin, calcitonin) with growth factor-like properties, and appear to be involved in processes ranging from lung development and respiratory physiology to repair, disease and carcinogenesis (Mammalian Phenotype Ontology, MP_0010915)

Genes (2):
- FBN1 (fibrillin 1)
- HES1 (hes family bHLH transcription factor 1)

Link: http://www.informatics.jax.org/searches/Phat.cgi?id=MP:0010915
